# Mesothelioma

Organism: Homo sapiens
Source: Enrichr library DisGeNET
Set type: genes associated with a disease
Resource: https://www.disgenet.org

Genes (382):
ABCA1, ABCA2, ABCA5, ABCA8, ABCB1, ABCC1, ABCC2, ABCC4, ABCG1, ABCG2, ACACA, ACKR3, ACTR1A, ADM, ADRA1A, ADRA2B, AHNAK, AKR1C1, AKR1C2, AKR1C3, AKT1, APC, APRT, AQP1, ASS1,
ATN1, ATP6V1E1, AURKA, AVEN, AXL, BAK1, BAP1, BAX, BCL10, BCL2, BCL2L1, BIRC3, BIRC5, BMP2, BMP6, BMS1, BRAF, BRCA1, BRCA2, BRS3, CADM1, CALB2, CALM1, CALM2, CALM3,
CAMKMT, CASP3, CAT, CCL2, CCN2, CD14, CD163, CD247, CD274, CD276, CD40LG, CD44, CD46, CD68, CD74, CD83, CDH1, CDK2, CDK4, CDKN1A, CDKN1B, CDKN1C, CDKN2A, CDKN2B, CEACAM5,
CFLAR, CHAT, CHEK1, CHRFAM7A, CHRM3, CSF1, CSF1R, CSRP3, CTAG1A, CTAG1B, CTNNB1, CUL4A, CXCL10, CXCR6, CYP3A4, DCTN6, DDH2, DIO2, DPP4, E2F1, EBAG9, EDNRA, EGF, EGFR, EGR1,
EID1, EIF4A2, EIF4E, EIF4G1, ELAVL1, ELAVL2, EPHA2, EPHB2, EPHB4, EPO, EPOR, ERCC1, ESCO1, ESR1, ESR2, ETFA, ETS2, EWSR1, F2R, F3, F8, FANCD2, FAS, FGF1, FGF13,
FGF18, FGF2, FGFR1, FHIT, FLNB, FLT1, FLT4, FOLR1, FOLR3, FOSL1, FRZB, FSD1, FSD1L, FYN, GABARAP, GABPA, GAS5, GCLC, GCLM, GDF10, GJA1, GJA5, GJA8, GJC1, GLB1,
GLI1, GPC3, GPR42, GSN, GSTM1, HAPLN1, HDAC1, HDAC2, HDAC9, HGF, HIF1A, HMOX1, HOXA1, HOXA10, HOXA7, HOXA9, HOXB4, HOXB9, HSPA4, HTRA1, ICAM1, IFI27, IFNA1, IFNA13, IFNB1,
IFNG, IGF1R, IGHV1-12, IL13RA2, IL1A, IL1B, IL24, IL4, IL4I1, IL6, ITLN1, KDR, KIF22, KIT, KITLG, KLK11, KRAS, KRIT1, KRT5, LGALS3, LINC01194, LPAR2, LRRN4, LSM1, LTBP2,
LTBP3, LYN, MAP2K1, MAP2K5, MAPK1, MAPK14, MAPK3, MAPK7, MARCKSL1, MC1R, MCAM, MDK, MDM2, MET, METAP2, MIR126, MIR182, MIR183, MIR214, MIR25, MIR29C, MIR31, MKI67, MMP14, MMP2,
MMP9, MPHOSPH6, MPZ, MRPL28, MSLN, MTAP, MTOR, MUC1, MUC16, MUC2, MYO18B, NBR1, NF1, NF2, NFE2L2, NLRP3, NME2, NOD1, NOD2, NOS3, NOTCH1, NOTCH2, NQO1, NR1I2, NXF1,
NXT1, OBP2A, PAX5, PCNA, PDGFA, PDGFB, PDGFC, PDGFD, PDPN, PDZK1IP1, PGR, PIAS3, PIK3CA, PIK3CB, PIK3CD, PIK3CG, PIM1, PKN1, PLA2G4A, PLAT, PLAU, PLB1, PLG, PLXNA1, POMC,
POU1F1, PPARG, PPP1R12A, PPP1R14A, PPRC1, PRB2, PRKCD, PROCR, PROK1, PRRT2, PSMD8, PSMD9, PTEN, PTGS2, PUF60, PWAR1, RAN, RASSF1, RELA, REN, REV3L, RIMS2, S100A4, SCARA3, SCFV,
SDC1, SEC14L2, SELENOF, SERPINE1, SETDB1, SFRP1, SFRP4, SGSM3, SHH, SLC20A1, SLC20A2, SLC25A16, SLC26A2, SLC2A1, SLC46A1, SLC52A2, SLC5A5, SLC6A20, SLC7A14, SMAD3, SMO, SNAI2, SOCS3, SOD2, SPHK1,
SPP1, SRC, SSAV1, SSTR4, ST14, STAT1, STAT3, SUB1, SYK, TBXAS1, TCN2, TERT, TFPI, TGFA, TGFBI, TICAM2, TMED7, TMED7-TICAM2, TNC, TNF, TNFRSF10A, TNFRSF10B, TNFSF10, TNXB, TP53,
TP63, TRAP, TSC1, TSC2, TSPO, TUSC2, TWSG1, TXN, TXNRD1, TYMS, TYROBP, USE1, USO1, VCAM1, VEGFA, VHL, VIM, WIF1, WLS, WNT2, WNT7A, WT1, XIAP, XRCC1, XRCC3,
XRCC6, YAP1, YY1, ZDHHC8, ZEB1, ZEB2, ZNRD2
